Organism: Nakaseomyces glabratus CBS 138
Source: Gene Ontology annotations
Aspect: molecular function
Evidence codes: IEA electronic annotation

Genes annotated directly (2):
- CAGL0C03245g: enables, IEA
- CAGL0I05808g: enables, IEA

Further genes annotated to more specific terms (34):
BRE1 CAGL0A03432g CAGL0B02695g CAGL0D00814g CAGL0D02772g CAGL0D03344g CAGL0E04752g CAGL0F07821g CAGL0G02651g CAGL0G03553g CAGL0G07733g CAGL0G08063g CAGL0H03157g CAGL0H07315g CAGL0H09350g CAGL0I01672g CAGL0I04576g CAGL0I05456g CAGL0J03102g CAGL0J03586g CAGL0J09108g CAGL0K02013g CAGL0K08052g CAGL0L01947g CAGL0L04290g
CAGL0L11330g CAGL0M07359g CAGL0M07568g CAGL0M10175g PEX10 PEX12 PEX4 RAD6 RBX1

GO term: ubiquitin-like protein transferase activity
Catalysis of the transfer of a ubiquitin-like from one protein to another via the reaction X-ULP + Y = Y-ULP + X, where both X-ULP and Y-ULP are covalent linkages. ULP represents a ubiquitin-like protein.
Identifier: GO:0019787
Synonyms: small conjugating protein transferase activity
Parent terms: is a aminoacyltransferase activity; is a catalytic activity, acting on a protein
Child terms with annotated genes: ubiquitin-protein transferase activity (31); SUMO transferase activity (3); ubiquitin-like protein conjugating enzyme activity (6); ubiquitin-like protein ligase activity (17)
